# MCM2 (MCM DNA helicase complex subunit MCM2)

Organism: Saccharomyces cerevisiae
Source: TFLink, small- and large-scale evidence

Targets (384):
AAH1, ADE2, ADK1, ADY2, AHA1, AIM21, AIM45, ANP1, APC9, APE3, APM3, APQ13, ARA1, ARO1, ASE1, ASI1, ATG10, ATO2, ATP7, AUS1, BDH2, BER1, BIK1, BNA5, BNI1,
BOI1, BUD31, CAF40, CBP6, CDA1, CDC42, CHZ1, CIS1, CLB5, CLD1, CMP2, CMS1, COQ10, COS1, COS4, COS6, COS8, COT1, CRC1, CRF1, CTK3, CTT1, CUR1, DAL2, DAP2,
DCS2, DCV1, DDC1, DER1, DGR2, DML1, DNL4, DPH6, DSF2, DUG3, ECM10, ECM11, ECM15, ECM18, ECM21, ECM22, ECM4, ECM5, ECM8, ECM9, ECT1, EDC2, ELF1, ELP6, EMC4,
ERB1, ERD2, ERV29, FAA1, FCY22, FKH2, FLR1, FMP27, FOX2, FRE3, FRE4, FRS2, FUS1, GAL1, GAL10, GAL2, GAL3, GAT1, GDH3, GDI1, GIM4, GLC8, GLO1, GMC1, GMC2,
GNA1, GND1, GOR1, GPA1, GPI14, GRX6, GSY2, GTO3, GUP1, GYP1, HBN1, HED1, HEM2, HIP1, HIR1, HIT1, HOG1, HOS1, HRD3, HRI1, HSP31, HSP42, HTA1, HTA2, HTB1,
HTB2, HUR1, HXK1, HXT2, HXT3, HXT5, HYP2, ICL1, IDH1, IFM1, ILM1, ILV2, IMD2, IMD4, IML1, INO4, IOC3, IRC18, IRR1, ISC10, ISW2, ITT1, JJJ3, JLP2, KEX1,
KIP2, KSS1, KTR6, LCD1, LEU2, LOH1, LOT5, LSM2, LSP1, MCD1, MCM2, MDH3, MDV1, MED4, MER1, MET3, MET5, MGT1, MIC19, MIG3, MIM1, MKK2, MLH3, MMS4, MPE1,
MRC1, MRP1, MRPL24, MRPL35, MRPL4, MRPL51, MRPS5, MRS3, MRX1, MRX12, MRX7, MSA2, MSH4, MSI1, MSO1, MSP1, MTH1, NCE103, NEM1, NGL3, NKP1, NOC3, NOP58, NPP1, NTE1,
NTO1, NUP192, OAZ1, OSH6, PAI3, PAU17, PAU7, PCL9, PDC6, PDR12, PDR18, PDX1, PEP4, PES4, PEX22, PFA3, PGS1, PHO87, PMA1, PMC1, PMP3, POA1, POS5, PPX1, PRM6,
PRP24, PRP39, PST2, PUP2, PUT3, QNS1, RAD28, RAD30, RAS1, RCE1, REC102, REC114, REV1, RFX1, RGI2, RGT2, RIF1, RIF2, RIT1, RLI1, ROG3, RPA135, RPB2, RPB4, RPC17,
RPC19, RPC34, RPL23A, RPL4A, RPL9B, RPS12, RRB1, RTC4, RTK1, RVS161, SAP4, SAW1, SCH9, SCM3, SCY1, SEC16, SEC20, SEC3, SEC4, SEI1, SGE1, SGN1, SGO1, SHE10, SHE2,
SHH3, SIP18, SKI6, SKO1, SLI1, SLN1, SLO1, SLX4, SMA1, SMC1, SML1, SNP1, SOD2, SOL3, SPC2, SPC97, SPO1, SPO11, SPO19, SPO75, SPR3, SPS1, SRO7, SRP21, STF2,
STP2, SUN4, SWF1, SWM2, SYO1, TAD1, TAF14, TAL1, TAT1, TCD1, TCM62, TDA6, TDH1, TDH2, TEC1, TEX1, TFC1, TFG2, TGL5, THI4, TIM10, TIM44, TIR1, TIR2, TKL1,
TOA2, TOF1, TOS8, TPD3, TPI1, TPO3, TRP5, TRX1, TSR3, TY1A-ER2, TY1A-GR2, TY1A-ML1, TY1A-ML2, TY1A-OR, TY1B-ER2, TY1B-GR2, TY1B-ML1, TY1B-ML2, TY1B-OR, TY2A-B, TY2A-F, TY2B-B, TY2B-F, UBC13, UBC4,
UBI4, UBP16, UBP9, ULA1, URA10, URB1, URM1, VAB2, VCX1, VIK1, VMA9, VMS1, VPS27, VPS28, VPS55, VPS71, VTC1, WHI5, XKS1, YEA4, YEA6, YEF1, YHI9, YIH1, YKE4,
YKU70, YPT53, YRF1-3, YRF1-6, YTA6, YVH1, ZIP2, ZRG8, ZUO1
